Set: MP_DECREASED_MYOCARDIAL_FIBER_MITOCHONDRIAL_DNA_CONTENT
Species: Mus musculus
Database: MSigDB 2026.2.Mm, Mammalian Phenotype Ontology
Description: less than expected amount of DNA contained within the mitochondria of a myocardial fiber
Exact source: MP:0014390

Members (5):
Sucla2, Chchd10, Dguok, Tk2, Mto1
